BL6695 (UTY)
Homo sapiens, Harmonizome dataset NURSA Protein Complexes

Set type: protein complex
Association: protein-protein complex associations by identification of protein in complex recovered using IP-MS
Measurement: protein complex by immuno-precipitation followed by mass spectrometry

Genes (107):
ACTB, ACTG1, ACTG2, ACTL6A, ARAP2, ARHGEF2, ARHGEF6, ARHGEF7, ARID2, ASAP2, C4A, C4B, CCT2, DCD, DDB1, DDX39A, DDX3Y, DDX41, DDX5, DNAH11, DSG1, DSP, EEF1A1, EEF1A2, EIF4A1,
EIF4A2, FHL3, FIZ1, FLNA, FLNB, FLNC, GBE1, GIT1, GTF2I, GTF2IRD2B, HNRNPK, HNRNPU, HSP90AA1, HSP90AB1, HSPA1A, HSPA1B, HSPA1L, HSPA2, HSPA5, HSPA6, HSPA8, HSPB1, HSPD1, IKBIP, LMNA,
LMNB2, LOC100289290, MAD1L1, MB, MFAP4, MKI67, MYH9, NDRG1, NPM1, NUCLEOLIN, NUF2, NUMA1, PARP1, PBRM1, PCBP1, PCBP2, PCDH15, PCMT1, PIP, PLEKHM2, POLDIP3, PRH2, PRPF19, PTBP1, RBBP4,
RFC2, RFC3, RFX7, RPLP0, RPS3, RPS4X, S100A9, SEPTIN9, SMARCA4, SMARCC1, SMARCC2, SMARCD1, SMARCE1, SRSF6, SUZ12, SYCP2L, SYNE1, TMPO, TOP2A, TOP2B, TRIM28, TRIP13, TUBA1C, TUBA3E, TUBB,
TUBB2A, TUBB4B, TUBB6, UBQLN1, VIM, YWHAG, ZBTB25
